Organism: Mus musculus
Source: miEAA, miRWalk GO mature

microRNAs (8):
mmu-let-7b-5p mmu-let-7c-5p mmu-miR-149-5p mmu-miR-150-5p mmu-miR-31-5p mmu-miR-449a-5p mmu-miR-451a mmu-miR-709

microRNA set: GO2000573 positive regulation of dna biosynthetic process
